positive regulation of DNA replication
Sus scrofa, Gene Ontology annotations

Any process that activates or increases the frequency, rate or extent of DNA replication.

Identifier: GO:0045740
Synonyms: up regulation of DNA replication; up-regulation of DNA replication; upregulation of DNA replication
Parent terms: is a regulation of DNA replication; is a positive regulation of DNA metabolic process
Regulates: positively regulates DNA replication
Child terms with annotated genes: positive regulation of DNA-templated DNA replication (11)
Aspect: biological process
Evidence codes: IBA biological aspect of ancestor; IDA direct assay; IEA electronic annotation

Genes annotated directly (2):
- CTC1 (CST telomere replication complex component 1): involved in, IBA; IEA
- INS (insulin): involved in, IDA PMID:7513704

Genes annotated directly: involved in, IEA (9):
- ATAD5 (ATPase family AAA domain containing 5)
- BAZ1A (bromodomain adjacent to zinc finger domain 1A)
- BRPF3 (bromodomain and PHD finger containing 3)
- CDT1 (chromatin licensing and DNA replication factor 1)
- DHX9 (DExH-box helicase 9)
- DNA2 (DNA replication helicase/nuclease 2)
- EREG (epiregulin)
- SMARCA5 (SWI/SNF related, matrix associated, actin dependent regulator of chromatin, subfamily a, member 5)
- STN1 (STN1 subunit of CST complex)

Further genes annotated to more specific terms (11):
A0A287B846, AGER, ATRX, CDC7, DBF4, DBF4B, E2F7, E2F8, ENDOG, INO80, SSBP1
